# Odontochondrodysplasia

Organism: Homo sapiens
Source: Orphanet rare diseases and associated genes

A rare primary bone dysplasia characterized by the association of spondylometaphyseal dysplasia, generalized joint laxity, and dentinogenesis imperfecta. Main skeletal abnormalities comprise short stature, narrow chest, scoliosis, mesomelic limb shortening, and brachydactyly. Radiographic features include severe metaphyseal irregularities of the tubular bones, platyspondyly with coronal clefts, cone-shaped epiphyses of the hands, square iliac wings, and coxa valga. Additional extraskeletal manifestations like pulmonary hypoplasia, cystic renal disease, and non-obstructive hydrocephalus have also been reported.

Associated genes (1):
- TRIP11 (thyroid hormone receptor interactor 11): disease-causing germline mutation(s), PMID:30728324

Identifier: ORPHA:166272
Parent terms: is a Spondylometaphyseal dysplasia; is a Malformative syndrome with dentinogenesis imperfecta; is a Genetic malformation syndrome with odontal and/or periodontal component
